# double-stranded telomeric DNA binding

Organism: Homo sapiens
Source: Gene Ontology annotations
Aspect: molecular function
Evidence codes: IBA biological aspect of ancestor; IDA direct assay; IEA electronic annotation; ISS sequence or structural similarity

Binding to double-stranded telomere-associated DNA.

Genes annotated directly (9):
- TERF1 (telomeric repeat binding factor 1): enables, IDA PMID:12768206; IDA (part of negative regulation of protein ubiquitination) PMID:12782650; IDA PMID:1406665; IDA PMID:15608617; 2 more
- XRCC5 (X-ray repair cross complementing 5): contributes to, IDA PMID:10409678
- XRCC6 (X-ray repair cross complementing 6): contributes to, IDA PMID:10409678
- PURA (purine rich element binding protein A): enables, IDA PMID:15777841
- HMBOX1 (homeobox containing 1): enables, IDA PMID:23685356; IEA
- APEX1 (apurinic/apyrimidinic endodeoxyribonuclease 1): enables, IDA PMID:24703901
- RAD50 (RAD50 double strand break repair protein): enables, IBA
- TERF2 (telomeric repeat binding factor 2): enables, IDA PMID:18812185; IDA PMID:21852327; IDA PMID:28216226; IBA; 2 more
- ZBTB48 (zinc finger and BTB domain containing 48): enables, IDA PMID:28082411

Identifier: GO:0003691
Parent terms: is a double-stranded DNA binding; is a telomeric repeat DNA binding
